tissue remodeling
Danio rerio, Gene Ontology annotations

The reorganization or renovation of existing tissues. This process can either change the characteristics of a tissue such as in blood vessel remodeling, or result in the dynamic equilibrium of a tissue such as in bone remodeling.

Identifier: GO:0048771
Synonyms: tissue remodelling
Parent terms: is a multicellular organismal process
Child terms with annotated genes: blood vessel remodeling (3); atrial ventricular junction remodeling (2); bone remodeling (5)
Aspect: biological process
Evidence codes: IEA electronic annotation

Genes annotated directly (1):
- plg (plasminogen): involved in, IEA

Further genes annotated to more specific terms (10):
crocc2, epas1a, gpr137ba, il11ra, lgr4, pdgfrb, pdlim7, rspo3, spp2, tbx5a
